Organism: Bos taurus
Source: Gene Ontology annotations
Aspect: cellular component
Evidence codes: IBA biological aspect of ancestor; IEA electronic annotation; ISS sequence or structural similarity

Genes annotated directly (5):
- CLMN (calmin): is active in, IBA
- CPTP (ceramide-1-phosphate transfer protein): located in, IEA; ISS
- KASH5 (KASH domain containing 5): is active in, IBA | located in, ISS; IEA
- LTC4S (leukotriene C4 synthase): located in, IEA; ISS
- PTGS2 (prostaglandin-endoperoxide synthase 2): located in, IEA; ISS

Genes annotated directly: located in, IEA (8):
- RETSAT (retinol saturase)
- SLC22A3 (solute carrier family 22 member 3)
- SYNE2 (spectrin repeat containing nuclear envelope protein 2)
- NAV3 (neuron navigator 3)
- DHCR7 (7-dehydrocholesterol reductase)
- SYNE3 (spectrin repeat containing nuclear envelope family member 3)
- SYNE1 (spectrin repeat containing nuclear envelope protein 1)
- SYNE4 (spectrin repeat containing nuclear envelope family member 4)

Genes annotated directly: located in, ISS; IEA (4):
TMEM53, ITPRIP, NUTF2, SIGMAR1

GO term: nuclear outer membrane
The outer, i.e. cytoplasm-facing, lipid bilayer of the nuclear envelope; continuous with the endoplasmic reticulum of the cell and sometimes studded with ribosomes.
Identifier: GO:0005640
Synonyms: nucleus outer envelope; perinuclear membrane
Parent terms: is a nuclear membrane; is a organelle outer membrane; part of nuclear outer membrane-endoplasmic reticulum membrane network
